# GO0006027 glycosaminoglycan catabolic process

Organism: Homo sapiens
Source: miEAA, miRWalk GO mature

microRNAs (31):
- hsa-let-7b-5p
- hsa-miR-1-3p
- hsa-miR-103a-3p
- hsa-miR-107
- hsa-miR-10b-5p
- hsa-miR-122-5p
- hsa-miR-124-3p
- hsa-mir-1258
- hsa-miR-1258
- hsa-miR-142-3p
- hsa-miR-149-5p
- hsa-miR-155-5p
- hsa-miR-16-5p
- hsa-miR-181a-5p
- hsa-miR-192-5p
- hsa-miR-215-5p
- hsa-miR-219a-5p
- hsa-miR-23b-3p
- hsa-miR-26b-5p
- hsa-miR-30a-3p
- hsa-miR-30e-3p
- hsa-miR-335-5p
- hsa-miR-342-3p
- hsa-miR-361-5p
- hsa-miR-375-3p
- hsa-miR-484
- hsa-miR-615-3p
- hsa-miR-663a
- hsa-miR-760
- hsa-miR-9-5p
- hsa-miR-941
